Organism: Xenopus tropicalis
Source: Gene Ontology annotations
Aspect: biological process
Evidence codes: IEA electronic annotation

Genes annotated directly (1):
- LOC100496743 (vacuolar protein 8): acts upstream of or within, IEA

GO term: nucleus-vacuole junction assembly
The aggregation, arrangement and bonding together of a set of components to form a nucleus-vacuole junction (NVJ), membrane contact sites formed between the vacuole membrane and the outer nuclear membrane. In S. cerevisiae these contacts are mediated through direct physical interaction between Vac8p and Nvj1p. The NVJ plays roles in piecemeal microautophagy of the nucleus and in the cytoplasm-to-vacuole targeting pathway.
Identifier: GO:0071562
Synonyms: nucleus-vacuole junction formation; NV junction assembly; NV junction formation; NVJ assembly; NVJ formation
Parent terms: is a cellular component assembly; is a organelle localization by membrane tethering
